DIPROPYL-5-CT
Homo sapiens, DGIdb

Targets (4):
- HTR1B (5-hydroxytryptamine receptor 1B): agonist; GuideToPharmacology
- HTR1D (5-hydroxytryptamine receptor 1D): agonist; GuideToPharmacology
- HTR1F (5-hydroxytryptamine receptor 1F): agonist; GuideToPharmacology
- HTR7 (5-hydroxytryptamine receptor 7): agonist; GuideToPharmacology
